# regulation of glial cell proliferation (GO:0060251)

Organism: Drosophila melanogaster
Source: FlyEnrichr library GO Biological Process 2018
Set type: genes annotated to a Gene Ontology biological process

Genes (11):
ago gcm hpo kibra Mer pyr RIOK1 RIOK2 slmb wts yki
